Organism: Canis lupus familiaris
Source: Gene Ontology annotations
Aspect: cellular component
Further genes annotated only to more specific terms: 12150
Evidence codes: IEA electronic annotation

Genes annotated directly (1):
- MARCKS (myristoylated alanine rich protein kinase C substrate): is active in, IEA

Genes annotated directly: located in, IEA (38):
HNRNPR, SPTBN5, HSPA4, CYLD, ELANE, DLG4, DAPK1, DROSHA, DCDC2B, CAMK2A, OSBPL7, SYNPO, ANK2, PITPNC1, RPS6KC1, BSN, SYNCRIP, DCDC2C, DGCR8, MPP2, CAMK2D, CACNG3, NGFR, OSBPL3, GRIN2C,
GRIN3A, SYNPO2L, PKP4, INPP4A, OSBPL6, ANK3, CACNG2, PALS2, CAMK2B, LRP1, OSBPL5, FBXO45, ERBB4

GO term: organelle
Organized structure of distinctive morphology and function. Includes the nucleus, mitochondria, plastids, vacuoles, vesicles, ribosomes and the cytoskeleton, and prokaryotic structures such as anammoxosomes and pirellulosomes. Excludes the plasma membrane.
Identifier: GO:0043226
Parent terms: is a cellular anatomical structure
Child terms with annotated genes: organellar ribosome (83); membrane-bounded organelle (10838); membraneless organelle (4516); intracellular organelle (11868); extracellular organelle (109); organelle lumen (3270); organelle membrane contact site (44); kinocilium (8); postsynaptic specialization (236)
